# TG(20:3(5Z,8Z,11Z)/22:4(7Z,10Z,13Z,16Z)/20:5(5Z,8Z,11Z,14Z,17Z))

Organism: Homo sapiens
Source: Harmonizome dataset HMDB Metabolites of Enzymes
Set type: metabolite
Association: protein-metabolite associations by manual literature curation
Measurement: association by literature curation

Genes (34):
- APOA1 (apolipoprotein A1)
- APOA4 (apolipoprotein A4)
- APOA5 (apolipoprotein A5)
- APOB (apolipoprotein B)
- APOC3 (apolipoprotein C3)
- APOE (apolipoprotein E)
- CD36 (CD36 molecule (CD36 blood group))
- CEL (carboxyl ester lipase)
- CES1 (carboxylesterase 1)
- CETP (cholesteryl ester transfer protein)
- CPT1A (carnitine palmitoyltransferase 1A)
- CPT1B (carnitine palmitoyltransferase 1B)
- CPT2 (carnitine palmitoyltransferase 2)
- DGAT1 (diacylglycerol O-acyltransferase 1)
- DGAT2 (diacylglycerol O-acyltransferase 2)
- LIPA (lipase A, lysosomal acid type)
- LIPC (lipase C, hepatic type)
- LIPE (lipase E, hormone sensitive type)
- LIPF (lipase F, gastric type)
- LIPG (lipase G, endothelial type)
- LPL (lipoprotein lipase)
- MGLL (monoglyceride lipase)
- MOGAT1 (monoacylglycerol O-acyltransferase 1)
- MOGAT2 (monoacylglycerol O-acyltransferase 2)
- MOGAT3 (monoacylglycerol O-acyltransferase 3)
- MTTP (microsomal triglyceride transfer protein)
- P4HB (prolyl 4-hydroxylase subunit beta)
- PLB1 (phospholipase B1)
- PNLIP (pancreatic lipase)
- PNLIPRP1 (pancreatic lipase related protein 1)
- PNLIPRP2 (pancreatic lipase related protein 2 (gene/pseudogene))
- PNPLA3 (patatin like domain 3, 1-acylglycerol-3-phosphate O-acyltransferase)
- PNPLA4 (patatin like domain 4, phospholipase and triacylglycerol lipase)
- SLC27A1 (solute carrier family 27 member 1)

Link: http://www.hmdb.ca/metabolites/HMDB51261
